# PMC3348545-NIHMS263168-supplement-3.pdf-396-ZNF761 ZNF761

Organism: Homo sapiens
Source: Enrichr library Rummagene transcription factors
Set type: gene sets mined from supplementary tables of open-access papers
Resource: https://rummagene.com/

Genes (32):
- LILRB2 (leukocyte immunoglobulin like receptor B2)
- LILRA2 (leukocyte immunoglobulin like receptor A2)
- OSCAR (osteoclast associated Ig-like receptor)
- MBOAT7 (membrane bound acylglycerophosphatidylinositol O-acyltransferase MBOAT7)
- ZNF429 (zinc finger protein 429)
- CDC42EP5 (CDC42 effector protein 5)
- LILRA3 (leukocyte immunoglobulin like receptor A3)
- CACNG7 (calcium voltage-gated channel auxiliary subunit gamma 7)
- TFPT (TCF3 fusion partner)
- LENG9 (leukocyte receptor cluster member 9)
- LENG1 (leukocyte receptor cluster member 1)
- CNOT3 (CCR4-NOT transcription complex subunit 3)
- CACNG6 (calcium voltage-gated channel auxiliary subunit gamma 6)
- NDUFA3 (NADH:ubiquinone oxidoreductase subunit A3)
- TSEN34 (tRNA splicing endonuclease subunit 34)
- LILRB5 (leukocyte immunoglobulin like receptor B5)
- LILRA6 (leukocyte immunoglobulin like receptor A6)
- LILRA1 (leukocyte immunoglobulin like receptor A1)
- PRKCG (protein kinase C gamma)
- LILRA4 (leukocyte immunoglobulin like receptor A4)
- LENG8 (leukocyte receptor cluster member 8)
- RPS9 (ribosomal protein S9)
- LAIR2 (leukocyte associated immunoglobulin like receptor 2)
- TMC4 (transmembrane channel like 4)
- LILRB1 (leukocyte immunoglobulin like receptor B1)
- CACNG8 (calcium voltage-gated channel auxiliary subunit gamma 8)
- LILRA5 (leukocyte immunoglobulin like receptor A5)
- LAIR1 (leukocyte associated immunoglobulin like receptor 1)
- NLRP12 (NLR family pyrin domain containing 12)
- MYADM (myeloid associated differentiation marker)
- PRPF31 (pre-mRNA processing factor 31)
- TTYH1 (tweety family member 1)

Study: PMC3348545
